Organism: Homo sapiens
Source: DSigDB
Evidence: ChEMBL activity

Targets (3):
- CYP2C19 (cytochrome P450 family 2 subfamily C member 19): AC50 158.49 nM; Potency 158.5 nM
- CYP3A4 (cytochrome P450 family 3 subfamily A member 4): Potency 1995.3 nM
- CYP2C9 (cytochrome P450 family 2 subfamily C member 9): AC50 125.89 nM; Potency 125.9 nM

Compound: noscapine
